Organism: Mus musculus
Source: Rat Genome Database disease ontology annotations
Evidence codes: IAGP association of genotype and phenotype; ISO sequence orthology

Genes annotated directly (1):
- F12: IAGP from MouseDO; ISO from CTD; ISO from OMIM; 5 more

Disease: factor XII deficiency
A blood coagulation disease that is characterized by prolonged PTT time without clinical symptoms, and has material basis in a mutation in the F12 gene on chromosome 5q33.
Identifier: DOID:2231
Synonyms: Coagulation Factor 12 Deficiency; F12 deficiency; factor 12 deficiencies; Factor 12 Deficiency; factor XII deficiencies; factor XII deficiency disease
Parent terms: is a autosomal recessive disease; is a hemorrhagic disease; is a Inherited Blood Coagulation Disease; is a Coagulation Protein Disorders
